Organism: Homo sapiens
Source: Enrichr library Virus-Host PPI P-HIPSTer 2020
Set type: human proteins that interact, or are predicted to interact, with a virus or viral protein
Resource: http://phipster.org/

Genes (129):
TCF7, DUX4L7, ACTN2, RAD23B, CERS5, HSPA4, PXN, MEIS3P2, YWHAH, GSC, RSL1D1, ABL1, DNAJC15, NKX2-2, UBC, HMGXB4, MGST2, CALM1, PTK2B, DMBX1, APC, HMX1, PROP1, DBX2, RBL1,
TNNI2, UBD, CTNNB1, VARS1, DST, ACTN4, ELAVL1, BAG3, IL12B, SRC, BRCA1, EP300, STUB1, YWHAZ, NKX6-2, OTP, MIXL1, YWHAG, STX1B, HSPA8, SUMO2, HOXD3, TLN1, SGTA, ADNP2,
GBX2, YWHAQ, CDK5, DUX3, CAND1, CREBBP, RB1, NKX2-8, KALRN, SOX2, DUX4L9, DUX4, DUX4L4, ESR1, NCOR1, H2BC21, YWHAE, TERF2, PPP2R5C, APP, HESX1, BAG5, ATM, LIG4, ACBD7,
CHERP, TUBA1A, H2AX, POU2F1, PLS3, HOXA1, RPL35, SFN, RBL2, PEX5, H4C1, SNX32, HGS, YWHAB, ANHX, DNAJB7, FN1, TTC32, STAT1, GRB2, MSN, SPTA1, DUX4L2, TERF1, DUX4L6,
PTK2, STX11, APOA4, EZR, NKX2-5, SOX30, SUMO1, STK25, MACF1, CDC27, CTNNA2, TNNI1, RHOA, TUBG1, SIX4, PSMD1, TRIM28, HOXC5, ACTN1, STAT3, MSX2, NKX2-4, DUX4L5, ARHGEF4, HSPA5,
IRX4, PRRX1, ITGA4, DUX4L3

Gene set: Junin mammarenavirus L protein
